ligand-gated sodium channel activity
Bos taurus, Gene Ontology annotations

Enables the transmembrane transfer of a sodium ion by a channel that opens when a specific ligand has been bound by the channel complex or one of its constituent parts.

Identifier: GO:0015280
Parent terms: is a sodium channel activity; is a ligand-gated monoatomic cation channel activity
Child terms with annotated genes: kainate selective glutamate receptor activity (3); pH-gated sodium channel activity (2)
Aspect: molecular function
Evidence codes: IBA biological aspect of ancestor; IEA electronic annotation; ISS sequence or structural similarity

Genes annotated directly (6):
- SCNN1G (sodium channel epithelial 1 subunit gamma): contributes to, ISS; IBA | enables, IEA
- ASIC5 (acid sensing ion channel subunit family member 5): contributes to, IBA
- ASIC1 (acid sensing ion channel subunit 1): contributes to, IBA | enables, IEA
- SCNN1A (sodium channel epithelial 1 subunit alpha): contributes to, ISS; IBA | enables, IEA
- ASIC4 (acid sensing ion channel subunit family member 4): contributes to, IBA
- SCNN1B (sodium channel epithelial 1 subunit beta): enables, IEA | contributes to, ISS; IBA

Genes annotated directly: enables, IEA (6):
GRIN1, ASIC2, ASIC3, TPCN2, TPCN1, SCNN1D

Further genes annotated to more specific terms (3):
GRIK3 GRIK4 GRIK5
